Organism: Rattus norvegicus
Source: Rat Genome Database disease ontology annotations
Evidence codes: ISO sequence orthology

Genes annotated directly (1):
- C4b (complement C4B): ISO from OMIM; ISO from ClinVar PMID:25741868

Disease: complement component 4B deficiency
A complement deficiency that is characterized by recurrent bacterial infections, caused by C4B deficiency.
Identifier: DOID:0060298
Synonyms: C4BD; C4B DEFICIENCY
Parent terms: is a complement deficiency
